Disease: short-rib thoracic dysplasia 17 with or without polydactyly
Species: Homo sapiens
Database: GenCC gene-disease validity submissions
Identifier: MONDO:0054565

Genes (1):
- DYNLT2B (dynein light chain Tctex-type 2B): strong (autosomal recessive, Labcorp Genetics (formerly Invitae)) PMID:26044572; strong (autosomal recessive, PanelApp Australia) PMID:25830415 PMID:26044572; limited (autosomal recessive, ClinGen) PMID:26044572 PMID:27894351
